Organism: Saccharomyces cerevisiae S288C
Source: Gene Ontology annotations
Aspect: biological process
Evidence codes: IBA biological aspect of ancestor; IDA direct assay; IEA electronic annotation; IGI genetic interaction; IMP mutant phenotype; NAS non-traceable author statement

Genes annotated directly (24):
- BCK2 (Bck2p): involved in, IMP PMID:7891677
- CDC25 (Ras family guanine nucleotide exchange factor CDC25): involved in, IMP PMID:3021894
- CDC33 (translation initiation factor eIF4E): involved in, IMP PMID:2540596
- CDC36 (CCR4-NOT core subunit CDC36): involved in, IMP PMID:2111445
- CDC37 (Hsp90 co-chaperone CDC37): involved in, IMP PMID:7753858
- CDC39 (CCR4-NOT core subunit CDC39): involved in, IMP PMID:2680756
- CKA1 (casein kinase 2 catalytic subunit CKA1): involved in, NAS PMID:7592778; IBA
- CKA2 (casein kinase 2 catalytic subunit CKA2): involved in, IDA PMID:7592778; NAS PMID:7592778; IBA
- CKB1 (casein kinase 2 regulatory subunit CKB1): involved in, IDA PMID:7592778; NAS PMID:7592778; IEA
- CKB2 (casein kinase 2 regulatory subunit CKB2): involved in, IDA PMID:7592778; NAS PMID:7592778; IEA
- CLG1 (Clg1p): involved in, NAS PMID:23217712
- ESA1 (NuA4 histone acetyltransferase complex catalytic subunit ESA1): involved in, IMP PMID:10082517
- GLC7 (type 1 serine/threonine-protein phosphatase catalytic subunit GLC7): involved in, IMP PMID:10072380; IMP PMID:7891699; IMP PMID:8164671; IMP PMID:9584086
- HSL1 (protein kinase HSL1): involved in, IMP PMID:8647431
- HSL7 (protein arginine N-methyltransferase): involved in, IMP PMID:8647431
- KOG1 (ubiquitin-binding TORC1 subunit KOG1): involved in, NAS PMID:14736892
- LST8 (TOR complex subunit LST8): involved in, NAS PMID:14736892
- PHO85 (cyclin-dependent serine/threonine-protein kinase PHO85): involved in, NAS PMID:23217712
- PLP2 (Plp2p): involved in, IMP PMID:17429077
- RAD9 (chromatin-binding protein RAD9): involved in, IGI with RAD6 PMID:2664461; IMP PMID:2664461
- SEM1 (proteasome regulatory particle lid subunit SEM1): involved in, IMP PMID:10373512
- TCO89 (Tco89p): involved in, NAS PMID:14736892
- TOR1 (phosphatidylinositol kinase-related protein kinase TOR1): involved in, NAS PMID:14736892; IMP PMID:8741837
- TOR2 (phosphatidylinositol kinase-related protein kinase TOR2): involved in, NAS PMID:14736892

Genes annotated directly: involved in, IBA (7):
CDC28 ELM1 KDX1 KIN28 RRI1 SAK1 TEP1

Genes annotated directly: involved in, IEA (7):
SSN3, SGV1, PCL1, PCL2, DOT1, CTK1, PCL9

Complexes and other annotated entities (22):
- BUR1-BUR2 kinase complex: involved in, IEA
- Carboxy-terminal domain protein kinase complex: involved in, IEA
- Casein kinase II complex, CKA1 variant: involved in, NAS PMID:7592778
- Casein kinase II complex, CKA1-CKA2 variant: involved in, NAS PMID:7592778
- Casein kinase II complex, CKA2 variant: involved in, IDA PMID:7592778
- CKM complex: involved in, IEA
- CLB2-CDC28 kinase complex: involved in, IEA
- CLB3-CDC28 kinase complex: involved in, IEA
- CLB5-CDC28 kinase complex: involved in, IEA
- CLG1-PHO85 kinase complex: involved in, NAS PMID:23217712
- General transcription factor complex TFIIK: involved in, IEA
- PCL1-PHO85 kinase complex: involved in, IEA
- PCL10-PHO85 kinase complex: involved in, IEA
- PCL2-PHO85 kinase complex: involved in, IEA
- PCL5-PHO85 kinase complex: involved in, IEA
- PCL6-PHO85 kinase complex: involved in, IEA
- PCL7-PHO85 kinase complex: involved in, IEA
- PCL8-PHO85 kinase complex: involved in, IEA
- PCL9-PHO85 kinase complex: involved in, IEA
- PHO80-PHO85 kinase complex: involved in, IEA
- TORC1 serine/threonine-protein kinase complex, TOR1 variant: involved in, NAS PMID:14736892
- TORC1 serine/threonine-protein kinase complex, TOR2 variant: involved in, NAS PMID:14736892

Further genes annotated to more specific terms (287):
AIM44, AIP1, ALK1, ALK2, AMA1, AMN1, APC1, APC11, APC2, APC4, APC5, APC9, ARP1, ASA1, ASF1, ASK1, BEM2, BFA1, BFR1, BIM1, BIR1, BMH1, BMH2, BRE1, BUB1,
BUB2, BUB3, BUD14, BUD2, CAK1, CCR4, CDC14, CDC15, CDC16, CDC20, CDC23, CDC24, CDC26, CDC27, CDC34, CDC42, CDC5, CDC53, CDC55, CDC6, CDC7, CDH1, CEP3, CHK1, CHL1,
CHL4, CIK1, CIN8, CKS1, CLA4, CLB1, CLB2, CLB3, CLB4, CLB5, CLB6, CLN1, CLN2, CLN3, CMR1, CPR1, CSM3, CSM4, CST9, CTF19, CTF3, CWC2, CYS4, DAD1, DAD2,
DAD3, DAD4, DAM1, DBF2, DBF20, DBF4, DCR2, DDC1, DIA2, DMA1, DMA2, DNA2, DOC1, DPB11, DSF2, DSL1, DUN1, DUO1, ECM27, ECO1, EDE1, ELG1, ESC2, ESP1, EXO1,
FAR1, FAR11, FIN1, FIR1, FKH1, FKH2, FMP45, FPR3, FUS2, GAC1, GCN2, GIC1, GIC2, GID8, GIN4, GRR1, GSP1, HOF1, HOG1, HOP1, HOS2, HOS4, HRT1, HSK3, HST1,
HUG1, IBD2, IGO1, IGO2, IME1, IME2, IPL1, IQG1, IRC15, ISC1, KAR3, KAR9, KCC4, KEL1, KEL2, KIN4, KIP3, KRE28, KSS1, LCD1, LTE1, MAD1, MAD2, MAD3, MCK1,
MCM21, MDS3, MEC1, MEC3, MEK1, MET30, MET32, MIH1, MLC1, MMS4, MND2, MOB1, MPS1, MPT5, MRC1, MRE11, MSA1, MUS81, NBL1, NDJ1, NET1, NME1, NUD1, NUP53, NUR1,
OPY2, PCH2, PDR16, PDS1, PIN4, POL2, PPH3, PPQ1, PSE1, PSY2, PSY4, PTC2, PTC3, RAD17, RAD24, RAD53, RAD6, RAD61, RCK1, RCK2, RED1, REF2, RFC2, RFC3, RFC4,
RFC5, RHO1, RIE1, RIF1, RIM101, RIM15, RIO1, RLM1, RME1, ROM2, RPD3, RSC3, RTS1, RTT101, RTT107, SDA1, SDS23, SDS24, SET1, SET2, SET3, SFH1, SGO1, SGS1, SIF2,
SIS2, SKG6, SKP1, SLD2, SLD3, SLI15, SLK19, SLT2, SLX1, SLX4, SMC2, SMI1, SNF3, SNT1, SPC105, SPC19, SPC34, SPC72, SPO12, SPO13, SPO16, SPO22, SPO77, SPP1, SPS1,
SPT16, SRM1, SSD1, STE20, SUB1, SUM1, SWD3, SWE1, SWI6, SWM1, TEL1, TEL2, TEM1, TOF1, TOS2, TPD3, TSA1, TTI1, TTI2, TUS1, UBC11, UFD2, ULP2, UME1, VRP1,
WHI2, WHI3, WHI5, XRN1, YCG1, YCS4, YPI1, YPR015C, ZDS1, ZDS2, ZIP1, ZIP2

GO term: regulation of cell cycle
Any process that modulates the rate or extent of progression through the cell cycle.
Identifier: GO:0051726
Synonyms: cell cycle modulation; cell cycle regulation; control of cell cycle progression; modulation of cell cycle progression; regulation of cell cycle progression; regulation of progression through cell cycle
Parent terms: is a regulation of cellular process
Regulates: regulates cell cycle
Child terms with annotated genes: regulation of mitotic cell cycle (174); regulation of cell cycle process (278); negative regulation of cell cycle (146); positive regulation of cell cycle (97); regulation of meiotic cell cycle (60)
